hsa-miR-193a-3p
Homo sapiens, ENCORI (starBase), predicted sites supported by Argonaute CLIP-seq

Targets (1268):
A1CF, AAK1, ABCC3, ABCE1, ABHD17C, ABI2, ABL2, AC004223.3, AC004687.2, AC011511.4, AC012254.2, AC069544.1, AC124312.1, AC132217.2, AC244197.3, ACHE, ACOX1, ACSF3, ACTN4, ACTR1A, ACTR2, ACTR3, ADAMTS1, ADAP2, ADARB1,
ADCY1, ADCY9, ADGRG1, ADGRL2, ADO, ADPGK, AFF4, AGPAT3, AGPAT5, AHCYL1, AHNAK, AHNAK2, AIMP2, AJUBA, AK3, AK5, AKAP11, AKAP6, AKTIP, ALB, ALDH1B1, ALDH6A1, ALDH9A1, ALG2, ALKBH5,
AMMECR1L, AMOT, ANAPC11, ANK2, ANKRD10, ANKRD13A, ANKRD52, ANTXR1, ANXA5, AP000944.5, AP001931.2, AP1B1, AP2M1, APH1A, APLN, APOA2, APOB, APP, APPL1, AQP4, ARB2A, AREL1, ARF1, ARF3, ARFGAP2,
ARHGAP1, ARHGAP18, ARHGAP32, ARHGAP35, ARHGEF12, ARHGEF18, ARHGEF9, ARID1A, ARID3B, ARID4B, ARL6IP4, ARL6IP5, ARMCX2, ARNT, ARNT2, ARPC4, ARPC5, ARPP19, ARSD, ASAH1, ASB7, ASL, ASXL1, ATF5, ATF7IP,
ATG14, ATP11B, ATP13A3, ATP1B3, ATP2A2, ATP2B4, ATP5F1C, ATP5PB, ATP6V0E2, ATP6V1B2, ATRAID, ATRN, ATRX, ATXN1, ATXN2, ATXN7, AUTS2, B3GNT5, B4GALT5, BAHCC1, BAK1, BANF1, BARX2, BAZ2A, BCAR1,
BCL10, BCL2L11, BCL2L13, BCL6, BCL7C, BCR, BHLHE41, BICD2, BLCAP, BLOC1S5-TXNDC5, BLTP3A, BLTP3B, BMPR2, BNIP3L, BOD1, BOP1, BRPF1, BRWD3, BTG2, BZW2, C12orf76, C18orf32, C1orf159, C1QBP, C21orf91,
C2CD2, C4BPB, C5orf15, C5orf22, C6orf132, C6orf89, C9orf40, CACNA1E, CADM2, CADPS, CALM1, CALU, CAMK2A, CAMK2N2, CAP1, CAPRIN1, CAPRIN2, CASC3, CBFB, CBX1, CBX6, CCDC124, CCDC149, CCDC28A, CCDC47,
CCDC50, CCDC6, CCDC85C, CCDC97, CCM2, CCNC, CCND1, CCND2, CCNDBP1, CCNL2, CCNQ, CCNT2, CCNY, CCPG1, CCSER2, CD34, CDC14B, CDC42EP2, CDC42EP4, CDC42SE2, CDC50A, CDC50B, CDCA5, CDH13, CDH5,
CDK17, CDK18, CDK6, CECR2, CELF1, CELSR2, CEND1, CENPF, CENPM, CERK, CERS6, CHCHD10, CHD1L, CHD2, CHEK1, CHML, CHST3, CHTF8, CIAO1, CIB1, CKMT1B, CLASP2, CLCN5, CLCN6, CLDND1,
CLIP1, CLOCK, CLSTN1, CMIP, CNBP, CNN2, CNN3, CNNM4, CNOT2, CNOT6, CNR1, COG2, COL1A2, COLGALT1, COPS3, COPS7A, COPZ1, COX11, CREBRF, CRIM1, CRIP2, CRK, CRKL, CRY2, CSDE1,
CSNK1G1, CSRNP1, CSTF1, CSTPP1, CTC1, CTDSPL, CTDSPL2, CTIF, CTNNB1, CTNND1, CTNS, CTSB, CUEDC1, CUL4B, CX3CL1, CXCL2, CXCL8, CYB5B, CYP26B1, CYP51A1, DAZAP2, DCAF5, DCAF7, DCAF8, DCP2,
DCTN4, DCTN5, DCUN1D4, DDAH1, DDB1, DDX17, DDX21, DDX23, DDX5, DDX6, DENND11, DENND4C, DENND5B, DERPC, DESI1, DGCR2, DGKQ, DHCR24, DHRS3, DHX40, DICER1, DIS3, DMRTA2, DMXL2, DNAJA1,
DNAJB1, DNAJB9, DNAJC16, DNAJC24, DOCK5, DPY19L1, DPYSL2, DPYSL3, DRAM1, DSC2, DST, DSTN, DTD2, DUS4L-BCAP29, DUSP7, DYNC1LI2, DYNLL2, DYRK1A, DYRK2, E2F3, EAF1, EARS2, EBF1, EDEM1, EDF1,
EDNRA, EEF2, EEF2K, EEIG1, EEIG2, EFCAB14, EFR3A, EI24, EIF2AK2, EIF2AK4, EIF4B, EIF4G2, ELAVL1, ELK1, ELL2, ELMO2, ELOVL2, EMC10, EMG1, EML4, EN2, ENG, ENGASE, ENPP4, ENTPD4,
EPHA4, EPS15, ERBIN, ERC1, ERLIN2, ERMP1, ERN1, ERRFI1, ESR1, ESYT1, ESYT2, ETNK1, ETS1, ETV1, ETV5, EVA1C, EXOSC8, EXTL2, EXTL3, FAF2, FAM168B, FAM171B, FAM199X, FAM219B, FAM234B,
FARSA, FASN, FAT1, FAXDC2, FBLN1, FBXO21, FBXW2, FEN1, FGD1, FGFR1, FHDC1, FHIP2A, FHIP2B, FIGNL2, FKBP9, FLRT3, FLT1, FLVCR1, FN1, FOSL2, FOXK2, FOXN2, FOXO3, FRMD8, FRS2,
FSTL1, FUBP1, FUNDC2, FXR1, FZD3, FZD4, G3BP1, GABRB2, GALNT2, GARNL3, GARS1, GART, GAS1, GATAD2A, GATAD2B, GBA2, GBE1, GCH1, GDF11, GDI2, GFPT1, GGA2, GHITM, GID8, GIT1,
GJC1, GLO1, GLS, GNA12, GNAI3, GNAO1, GNAS, GNB1, GNG12, GNL3L, GNS, GOLGA7, GOLPH3, GORASP1, GOSR2, GPATCH8, GPC1, GPC4, GPD1L, GRB10, GRB7, GRHL2, GRK2, GSE1, GXYLT1,
H2AZ2, HACD2, HACD3, HACE1, HADH, HADHB, HDAC2, HDAC3, HEG1, HELZ, HEMK1, HIC2, HINT3, HIP1, HMGB3, HMGCR, HNRNPA3, HNRNPU, HNRNPUL2, HOXB8, HOXD11, HP1BP3, HPRT1, HS6ST2, HS6ST3,
HSBP1, HSPA13, HUS1, HYCC2, HYOU1, IBA57, ICE2, IDH2, IDS, IER3IP1, IFNAR2, IGF1R, IGF2, IGF2BP1, IGFBP5, IKBIP, IL24, IMPA2, IMPACT, INO80, INO80D, INPPL1, INTS8, IP6K2, IRF1,
IRF2BPL, ISG20L2, ITGB1, ITGB8, ITPR1, ITPRIPL2, ITSN1, JADE2, JAK1, JAM3, JARID2, JMY, KANK2, KANSL3, KBTBD7, KBTBD8, KCNJ11, KCNJ9, KCTD2, KCTD21, KCTD3, KCTD5, KCTD7, KDM2A, KDM5A,
KDM7A, KDSR, KIAA0319L, KIAA1191, KIAA1586, KIDINS220, KIF13B, KIF1B, KIF1C, KIF3A, KIRREL1, KIT, KITLG, KLHL15, KLHL18, KLHL2, KLHL28, KLHL3, KLHL42, KLK4, KMT2A, KMT2E, KPNB1, KRAS, KRT80,
LAMC1, LAMP2, LARP4B, LARS2, LASP1, LEF1, LGR4, LIFR, LIMA1, LIMCH1, LIMK1, LIN28B, LIPA, LMBR1, LMBRD2, LNPEP, LNX2, LONP2, LONRF1, LONRF2, LPAR1, LPAR3, LPCAT1, LPGAT1, LPP,
LRATD1, LRP6, LRRC1, LRRC59, LRRC8A, LSM12, LSM14B, LSM5, LTAP1, LUC7L3, LY6E, LYRM2, LYSMD4, MAFG, MAGEA2, MAGEA2B, MAGED2, MAML1, MAN1A2, MAP1B, MAP2K3, MAP3K1, MAP3K20, MAP3K3, MAP3K4,
MAP3K9, MAP7D3, MAPK10, MAPK8, MARCKSL1, MARF1, MARK3, MAST4, MAU2, MAX, MAZ, MBD3, MBD6, MBNL2, MBTD1, MBTPS2, MCFD2, MCL1, MCM2, MDH2, MDM2, MECP2, MED21, METAP2, MEX3C,
MEX3D, MFN1, MFN2, MFSD8, MGAT4A, MKLN1, MLEC, MMGT1, MMP14, MMP15, MMP16, MMRN1, MNT, MOCOS, MON1B, MORF4L1, MPHOSPH8, MPZL1, MRPL42, MRPL43, MRPL44, MRRF, MSANTD2, MSL1, MTA2,
MTCH2, MTF1, MTMR3, MUL1, MVB12B, MYCBP, MYCN, MYL9, MYLK, MYO5A, MYT1L, N4BP2L2, NAA30, NAALADL2, NADK, NAP1L1, NAP1L5, NAT9, NAV3, NBPF10, NCEH1, NCLN, NCOA3, NCOA5, NCS1,
NDUFV1, NECAP2, NEDD4L, NEDD9, NET1, NF1, NF2, NFATC2IP, NFATC3, NFIB, NHERF1, NKAPD1, NLGN1, NMD3, NMNAT2, NNAT, NOC2L, NOL4L, NOL9, NOTCH1, NOTCH2, NOVA1, NPHP3, NR2C2, NRIP1,
NRSN2, NSD1, NSD2, NSG2, NSUN4, NT5E, NUDT4, NUFIP2, NUMA1, NUP210, NUP50, NUP58, NUS1, NXT2, OAS2, OMG, OPCML, ORAI1, OSBPL1A, OSMR, OTUD4, OTULIN, P2RX5, P2RY11, P4HTM,
PADI2, PAFAH2, PAIP2, PALLD, PAM, PANK3, PAPOLA, PAQR6, PARD6B, PBX1, PCBD1, PCDH9, PCGF3, PCGF6, PDAP1, PDE3A, PDE4D, PDGFA, PDGFRB, PDIA6, PDIK1L, PDPN, PDPR, PDXK, PDXP,
PEAK1, PEDS1, PEF1, PEG10, PES1, PEX11B, PEX13, PFKFB3, PGK1, PHACTR2, PHF20L1, PHF6, PHLDA2, PHLPP2, PI15, PIAS2, PIK3R1, PIP5K1A, PITPNB, PITPNM2, PITX2, PKN2, PLA2G4F, PLAG1, PLAU,
PLAUR, PLEKHA7, PLEKHB2, PLPP6, PLS1, PLSCR4, PLXNA1, PLXNA2, PLXNC1, PM20D2, PMAIP1, PMEPA1, PNISR, PNRC2, POFUT1, POGK, POLDIP3, POLR1F, POLR2D, POLR3D, POMK, PPA2, PPARA, PPIF, PPIL2,
PPM1A, PPM1E, PPM1F, PPM1H, PPP1R3B, PPP2R1B, PPP2R5C, PPP3CA, PPP3R1, PPP6R1, PPTC7, PREPL, PRKAA2, PRKACB, PRKCE, PRKD3, PRKDC, PRMT2, PRNP, PRR14L, PRSS12, PRTG, PRXL2C, PSMD11, PSME3,
PSME4, PSMF1, PSRC1, PTBP1, PTBP3, PTEN, PTGFRN, PTK2, PTPN11, PTPN21, PTPRF, PTPRJ, PTTG1IP, PURB, PWP1, PWWP2A, PWWP3A, PXDN, PYGB, RAB11FIP5, RAB21, RAB22A, RAB29, RAB35, RAB39B,
RAB3B, RAB4A, RAB6B, RAB8A, RACGAP1, RACK1, RAP1GAP2, RAPGEF2, RAPH1, RARG, RASSF1, RAVER1, RBFOX1, RBFOX2, RBM33, RBM5, RBMS1, RC3H2, RCC2, RCOR1, RDH10, RER1, REST, RETREG2, RETREG3,
RFC2, RFFL, RFLNB, RGS1, RGS2, RHOF, RHOH, RHOT2, RHOU, RIC8A, RIPK2, RNF138, RNF146, RNF185, RNF19A, RNF215, RNH1, RNMT, ROBO1, RORA, RPGR, RPIA, RPL15, RPL17-C18orf32, RPLP0,
RPN1, RPRD1A, RPS21, RPS6KA1, RPS6KA3, RPS6KB2, RRAS2, RRBP1, RREB1, RRM2, RRP1B, RSF1, RTF1, RTL6, RUMY1, RUSC1, S100A4, S100PBP, S1PR2, SAMD4B, SAMD8, SAP30BP, SAPCD2, SBK1, SC5D,
SCAMP1, SCAMP4, SCD, SCLY, SCP2, SDC1, SDCBP, SEC22C, SEC31A, SEC61A1, SEL1L, SELENON, SEMA4B, SEMA5A, SEMA6A, SENP5, SEPHS1, SEPTIN3, SEPTIN8, SERF2, SERINC1, SERPINB5, SERTAD2, SESN2, SETD7,
SF3B1, SFN, SFRP1, SFT2D2, SFT2D3, SFXN5, SGSM2, SH3BP4, SH3BP5, SH3PXD2A, SH3PXD2B, SHMT2, SHOC2, SHROOM3, SIAH1, SIGMAR1, SIK3, SIN3B, SIRT7, SKA2, SLC11A2, SLC16A6, SLC18B1, SLC1A1, SLC1A2,
SLC20A2, SLC25A36, SLC26A2, SLC29A1, SLC2A1, SLC2A4RG, SLC30A1, SLC30A7, SLC31A1, SLC35B4, SLC35D2, SLC38A1, SLC38A2, SLC38A7, SLC45A3, SLC46A3, SLC5A1, SLC5A3, SLC6A17, SLC7A1, SLC7A11, SLC7A5, SLC7A6, SLF2, SLMAP,
SMAD5, SMARCA1, SMC1A, SMC5, SMG6, SMPD1, SNAPC1, SND1, SNRNP25, SNRPN, SNURF, SNX1, SNX19, SNX30, SNX5, SNX6, SON, SORT1, SOS2, SOX12, SOX5, SOX7, SPATA7, SPECC1L, SPIN1,
SPN, SPOP, SPOPL, SPRTN, SPRY4, SPRYD3, SPTLC2, SQSTM1, SREBF2, SRGAP2, SRSF1, SRSF2, SRSF3, SRSF6, SS18, SS18L1, ST3GAL2, STARD3, STARD4, STARD7, STEAP2, STK38, STK4, STMN1, STOM,
STRADB, STX16, STX6, SUDS3, SUGP2, SULF2, SUPT16H, SUPT4H1, SYF2, SYN1, SYNM, SYNRG, SYT1, SYVN1, SZRD1, TAB3, TACC1, TAF6, TANC2, TANGO2, TAOK1, TBC1D20, TBC1D2B, TBC1D5, TBCEL,
TBL1X, TBL1XR1, TCF4, TCF7L2, TCOF1, TEK, TENT5A, TESK1, TET2, TET3, TEX2, TEX261, TGFBI, TGFBR1, TGFBR3, TGM2, TGOLN2, TIA1, TIAL1, TICRR, TIMCC, TIMM13, TIMP2, TIPARP, TJP1,
TLCD3A, TLCD5, TLN1, TMED10, TMED9, TMEM109, TMEM131, TMEM164, TMEM170B, TMEM181, TMEM245, TMEM268, TMEM33, TMEM39A, TMEM41B, TMEM43, TMEM63A, TMEM68, TMF1, TMPPE, TMTC1, TMX3, TNFAIP3, TNFRSF10B, TNFRSF10D,
TNFRSF12A, TNFRSF1B, TNFRSF21, TNFSF9, TNPO1, TNRC6A, TNRC6B, TOP1, TP53INP1, TPD52, TPP1, TRAF6, TRAFD1, TRAK2, TRAM2, TRAP1, TRAPPC3, TRIB2, TRIM14, TRIM62, TRMT2A, TRPC4AP, TSC1, TSC22D3, TSKU,
TSPAN13, TSPAN14, TSPYL2, TSR1, TSTD2, TTC38, TTN, TTPAL, TUB, TUBD1, TUSC2, TVP23B, TWF1, TXLNA, TXNDC5, TYMS, UBA52, UBAP1, UBE2F-SCLY, UBE2G1, UBE2N, UBE2Q2, UBFD1, UBL4A, UBN2,
UBP1, UBR3, UBR4, UBXN7, UBXN8, UFL1, UGGT1, UNC119B, UNG, UNKL, UQCR11, USP13, USP31, USP32, USP34, USP37, USP46, VAMP8, VAT1, VAT1L, VAV3, VGLL3, VKORC1L1, VPS39, VPS53,
WASHC4, WBP1L, WDFY1, WDFY2, WDR37, WDR5, WDR59, WDR6, WDR82, WIPI2, WNK1, WNT5A, WNT7B, WSB2, WWP2, XKR8, XPR1, YAP1, YIPF3, YWHAG, YWHAZ, YY1AP1, Z83844.2, ZBED4, ZBTB10,
ZBTB34, ZBTB39, ZBTB4, ZBTB40, ZBTB44, ZBTB5, ZCCHC14, ZCCHC2, ZDHHC7, ZFAND3, ZFC3H1, ZFHX3, ZFX, ZFYVE26, ZHX2, ZKSCAN2, ZMAT3, ZMYM2, ZNF181, ZNF219, ZNF248, ZNF304, ZNF322, ZNF346, ZNF365,
ZNF398, ZNF445, ZNF512B, ZNF561, ZNF562, ZNF592, ZNF618, ZNF623, ZNF644, ZNF652, ZNF672, ZNF710, ZNF714, ZNF740, ZNF91, ZSCAN32, ZSWIM8, ZZZ3
